Organism: Rattus norvegicus
Source: Rat Genome Database disease ontology annotations
Evidence codes: ISO sequence orthology

Genes annotated directly (2):
- L1cam (L1 cell adhesion molecule): ISO PMID:22186713
- Bcan (brevican): treatment, ISO PMID:22186713

Disease: Posthemorrhagic Hydrocephalus
Posthemorrhagic Hydrocephalus is an abnormal expansion of cavities (ventricles) within the brain that is caused by the accumulation of cerebrospinal fluid, secondary to hemorrhage into the ventricles or the subarachnoid space.
Identifier: DOID:9000115
Synonyms: PHH
Parent terms: is a hydrocephalus
